GLB1L2 (Homo sapiens): relations recorded in curated interaction databases

GLB1L2 interacts with A4GNT (BioGRID) [PMID 26186194]; APEX1 (BioGRID) [PMID 28986522]; ARSL (BioGRID) [PMID 33961781]; ASIC4 (IntAct/BioGRID) [PMID 28514442, 33961781]; ATP1B3 (BioGRID) [PMID 26186194, 33961781]; ATP1B4 (BioGRID) [PMID 26186194]; ATP2A1 (BioGRID) [PMID 33961781]; ATP2A3 (BioGRID) [PMID 33961781]; ATP2B2 (IntAct/BioGRID) [PMID 28514442, 33961781]; CAMK2A (IntAct/BioGRID) [PMID 32296183]; CHRNB2 (BioGRID) [PMID 33961781]; CHST6 (IntAct/BioGRID) [PMID 28514442, 33961781]; CLEC12B (BioGRID) [PMID 33961781]; CYSRT1 (IntAct/BioGRID) [PMID 32296183]; DKKL1 (BioGRID) [PMID 33961781]; DNAJC3 (BioGRID) [PMID 33961781]; ENPP6 (IntAct/BioGRID) [PMID 26186194, 28514442]; ENTPD2 (BioGRID) [PMID 33961781]; FUT1 (IntAct/BioGRID) [PMID 28514442, 33961781]; FUT3 (IntAct/BioGRID) [PMID 28514442, 33961781]; GLT6D1 (BioGRID) [PMID 33961781]; GOLPH3L (IntAct/BioGRID) [PMID 28514442, 33961781]; GP9 (BioGRID) [PMID 33961781]; GRIA3 (IntAct/BioGRID) [PMID 28514442, 33961781]; HPN (BioGRID) [PMID 33961781].
GLB1L2 interacts with HSD11B1 (BioGRID) [PMID 26186194]; HSPA5 (IntAct/BioGRID) [PMID 28514442, 33961781]; HTR1B (BioGRID) [PMID 33961781]; KCNK1 (BioGRID) [PMID 33961781]; KLK15 (BioGRID) [PMID 33961781]; MPPE1 (IntAct/BioGRID) [PMID 28514442, 33961781]; NAAA (BioGRID) [PMID 26186194]; NCEH1 (IntAct/BioGRID) [PMID 28514442, 33961781]; NCR3 (BioGRID) [PMID 33961781]; NIPAL1 (BioGRID) [PMID 33961781]; P2RX1 (IntAct/BioGRID) [PMID 28514442, 33961781]; P2RX2 (BioGRID) [PMID 33961781]; PEX19 (IntAct/BioGRID) [PMID 26186194, 28514442, 33961781]; PLD3 (BioGRID) [PMID 35007762]; PLTP (IntAct/BioGRID) [PMID 26186194, 28514442, 33961781]; PNLDC1 (IntAct/BioGRID) [PMID 28514442, 33961781]; SAAL1 (BioGRID) [PMID 33961781]; SCGB2A2 (BioGRID) [PMID 33961781]; SCN3B (IntAct/BioGRID) [PMID 28514442, 33961781]; SFTPC (BioGRID) [PMID 33961781]; SLC39A12 (IntAct/BioGRID) [PMID 28514442, 33961781]; SLC39A4 (IntAct/BioGRID) [PMID 26186194, 28514442, 33961781]; SPTB (IntAct/BioGRID) [PMID 28514442, 33961781]; ST14 (BioGRID) [PMID 33961781]; ST8SIA3 (BioGRID) [PMID 33961781].
GLB1L2 interacts with ST8SIA5 (BioGRID) [PMID 33961781]; TCTN2 (IntAct/BioGRID) [PMID 28514442, 33961781]; TGOLN2 (BioGRID) [PMID 35696571]; TMED6 (BioGRID) [PMID 33961781]; TMEM106A (BioGRID) [PMID 33961781]; TMEM30A (BioGRID) [PMID 26186194]; TMEM30B (BioGRID) [PMID 33961781]; TMPRSS11B (BioGRID) [PMID 33961781]; UGT1A5 (BioGRID) [PMID 33961781]; UGT1A7 (BioGRID) [PMID 33961781]; ZACN (BioGRID) [PMID 26186194].